PD218952
Homo sapiens, Probes & Drugs

Targets (4):
- HTR1A (5-hydroxytryptamine receptor 1A): biochemical pActivity 7.77
- HTR2A (5-hydroxytryptamine receptor 2A): biochemical pActivity 6.39
- SLC6A4 (solute carrier family 6 member 4): biochemical pActivity 7.52
- DRD2 (dopamine receptor D2): biochemical pActivity 6.12
